Organism: Homo sapiens
Source: Harmonizome dataset COSMIC Cell Line Gene Mutation Profiles
Set type: cell line
Association: gene-cell line associations by mutation of gene in cell line
Measurement: gene mutation by data aggregation

Genes (15):
GRAMD1A, NPAS1, TOR1AIP1, KRTAP5-10, SPATA2L, PRB1, SLC25A1, HYDIN, ERBIN, HNRNPK, LRRC49, DENND4A, PHF14, MUC16, CLCA4

Set: NCI-H1395
